# positive regulation of receptor-mediated endocytosis involved in cholesterol transport

Organism: Rattus norvegicus
Source: Gene Ontology annotations
Aspect: biological process
Evidence codes: ISO sequence orthology

Any process that activates or increases the frequency, rate or extent of receptor-mediated endocytosis involved in cholesterol transport.

Genes annotated directly (2):
- Ldlrap1 (low density lipoprotein receptor adaptor protein 1): involved in, ISO
- Anxa2 (annexin A2): involved in, ISO

Identifier: GO:1905602
Synonyms: up regulation of receptor-mediated endocytosis involved in cholesterol transport; up-regulation of receptor-mediated endocytosis involved in cholesterol transport; upregulation of receptor-mediated endocytosis involved in cholesterol transport
Parent terms: is a positive regulation of intracellular cholesterol transport; is a positive regulation of receptor-mediated endocytosis
Regulates: positively regulates receptor-mediated endocytosis involved in cholesterol transport
